KU1919
Homo sapiens, Harmonizome dataset CCLE Cell Line Gene Mutation Profiles

disease: carcinoma, transitional cell (Cell Line Ontology, CLO_0007123)

Set type: cell line
Association: gene-cell line associations by mutation of gene in cell line
Measurement: gene mutation by hybrid capture sequencing

Genes (97):
AAK1 ABI1 ABL2 ADAM28 ADHFE1 AFDN AKAP12 AKAP9 AKT1 ANAPC5 ARID1A AURKC BAX BCL6 BCR C1QTNF12 CACNB2 CCDC6 CDK13 CHL1 CIITA CLTCL1 COQ8A CREB3L2 CREBBP
DGKB EIF4B EP300 ERBB3 ESR2 ETV1 FBN2 FGFR3 FLI1 FMN2 FN1 FOXP1 GRIA3 GRIN2A GUCY2C HSP90B1 IL21R IL6ST ILK ITPR2 KDM6A KLK7 KTN1 LRP6 MAML3
MAP3K1 MAP3K14 MAPKAPK3 MARK1 MINK1 MYLK MYLK3 NCAM1 NCOA3 NEK3 NFIA NIN NIPBL NOTCH4 NPAT NPR1 NPRL2 NR1H2 NRAS NUP214 PAX3 PDCD11 PDE4DIP PDK4 PEAK1
PIK3C2A POU5F1 PRDM16 PRKCA PRKDC PXN RECQL4 ROBO2 RPS6 SEPTIN9 SIX4 STAC2 STK31 TAB2 TEC TESK2 TFEB TP63 TRPS1 TTN TYRO3 VEGFC
